Organism: Homo sapiens
Source: Probes & Drugs

Targets (9):
- CYP2C9 (cytochrome P450 family 2 subfamily C member 9): biochemical pActivity 6.04
- CYP3A4 (cytochrome P450 family 3 subfamily A member 4): biochemical pActivity 4.8
- CYP2C19 (cytochrome P450 family 2 subfamily C member 19): biochemical pActivity 5.55
- S1PR2 (sphingosine-1-phosphate receptor 2): biochemical pActivity 5.42; cellular pActivity 5.92
- LMNA (lamin A/C): biochemical pActivity 4.95
- CYP1A2 (cytochrome P450 family 1 subfamily A member 2): biochemical pActivity 5.08
- RORC (RAR related orphan receptor C): biochemical pActivity 5.35
- GLP1R (glucagon like peptide 1 receptor): cellular pActivity 6.18
- HTT (huntingtin): biochemical pActivity 5.9

Compound: VU 0650991
